# RORA (RAR related orphan receptor A)

Organism: Homo sapiens
Source: ChEA3 tissue library, upper GI
Content: genes co-expressed with the factor in samples of this tissue

Co-expressed genes (300):
RP3-340B19.2, ACSBG2, DDX10P1, RPSAP73, PRSS50, RP11-589M4.4, WFIKKN1, RP11-697N18.1, RPL21P44, RP4-595K12.2, PTGFR, RPL7P18, MDM2, ZNF660, RPL23AP41, CLK3, CFH, FUT6, RP11-188I24.1, RP11-365O16.5, RPL3P8, EPB41L4A, PLPPR1, MYRFL, AC013470.6,
NOTCH2P1, STRBP, HMGB1P11, OSBPL5, LRCH2, AL691477.1, MYH1, ZIK1P1, PELI3, PDCL3P6, ADH1B, LGI3, MYL3, ARAP2, SPDYE17, FBXL5, PTGIS, MPP7, LOC102724560, RP11-403P14.1, PTPN14, AP000769.1, SLC6A17, NAGLU, SMARCA2,
IL6ST, CHRDL1, PAQR9, RP11-71H17.1, EMC1, MRGPRX2, MSRB3, SIRPB2, EVA1C, SMG1, GADL1, SGO1P2, DPYD, ATL3, ZNF750, MRGPRX1, INKA2, AC079753.4, ABCA1, SUMO1P1, RP11-503N18.5, C7, MEMO1P3, CH17-13I23.1, RP11-240B13.2,
LAMB4, RP11-793K1.1, RP11-255M6.1, TNFSF11, HMGB3P20, ACTN3, FKBP5, THBS4, PITPNM3, CLIP1, AMOTL1, PLCD1, CARNMT1, LOC100421166, FOXN3, NLRP11, HSPA14, DGKG, CYP4B1, DES, SUMO2P8, GSN, KLHL42, MYOC, RPL5P27,
RPL23AP24, USF3, NPIPB3, SAMD5, RP11-315D13.1, FBXL13, NKD1, RPL37AP1, RGS5, OMA1, KRT18P36, ICAM3, FAM120C, RP13-36G14.3, LRRC18, ITGA1, PRICKLE2, RASL11A, LPP, PBOV1, BMP2KL, RP11-94D20.1, TMEM51, CRISPLD2, AKAP13,
LTBP2, IFT140, LOXHD1, FAM8A1, STXBP5, EHBP1, CLIC4, SVIL, LMO7, CPEB2, ADAMTSL4, HLF, LAMA2, RBM5, SPART, CLYBL, LINC00680, LIN28A, CACNA1C, RPL23AP16, NCK2, AC073135.8, CICP6, ROCK1, HIPK3,
CCDC69, SYNPO2, RSPO1, SORBS1, DIAPH2, FHL1, AC013264.1, DOCK11, DOCK9, RP11-814E24.1, TBCCD1, RPL23AP18, AHNAK, FEM1A, HORMAD1, ITSN2, BP-2189O9.2, CCDC141, DAAM2, ADARB1, CACNA1H, SOD3, NYAP1, ATOSA, LNPEP,
MAMDC2, KCNMA1, DMD, LGALS9, RP11-731J8.1, KCNB1, ADGRF5, TPM1, RP11-8J23.1, VWF, GPD1L, STEAP4, GPC4, PER3, LYST, TUSC2, SH3D19, SYT2, CCDC160, RP11-435F17.1, DIO2, ZBTB16, DCDC2B, CCDC144NL, PODN,
KIZ, RP11-124L9.1, FNIP1, TUBG1P, CSPG4, PDE4DIP, KLF9, MED13L, MYH11, PGM5, EIF4BP6, TIGIT, AMD1, SORT1, RC3H1, THSD7B, ADGRG4, TPRG1, ITGA7, STOM, UGT1A7, PPM1A, PPIAL4G, FBLN2, RP11-416H1.1,
GOLGA8R, FLNC, DTNA, STX2, AGBL1, ZNF724, IL1R1, NEGR1, FOXI2, MAEL, FBXO32, TMEM14EP, MAP3K1, GPX3, FASLG, RBM17P2, CCN5, AF131215.1, TPT1P1, NIBAN1, CNN1, RP11-384A12.1, RSU1P2, CPXM2, AP000925.2,
PRELP, ZNF442, TACC1, PLD1, DST, EGR2, CTD-2540L5.9, ANKRD20A5P, PDE10A, TIMM9P2, ATP1A2, GRAMD2B, ADGRE2, RPS4XP14, ABCA9, RAI2, HMCN1, FNBP1, USP53, SYNE2, TRIOBP, PGGT1B, GLUL, TLN1, FAM169BP,
RNF217, MACF1, KRT18P57, DTX1, MYO9A, PRUNE2, EMID1, CALD1, ITGBL1, GRM2, DLG5, ARHGEF12, AQP1, SEC16B, ENPP7P8, DPY19L2P2, TNS1, SLC24A4, SYNPO2L, RP1-97D16.1, SLMAP, ASB5, TMEM47, MYL9, TMPRSS11BNL
